# Hemolysis

Organism: Homo sapiens
Source: Comparative Toxicogenomics Database

Marker or mechanism genes (6):
- SOD1 (superoxide dismutase 1): PMID 25247420
- HMOX1 (heme oxygenase 1): PMID 25247420
- G6PD (glucose-6-phosphate dehydrogenase): PMID 5432368, 734759
- HP (haptoglobin): PMID 25247420
- ATP7A (ATPase copper transporting alpha): PMID 25247420
- SLC40A1 (solute carrier family 40 member 1): PMID 25247420

Identifier: MESH:D006461
